Relations of Homo sapiens THOC1 in curated interaction databases, through Pathway Commons

THOC1 interacts with AATF (BioGRID) [PMID 31363146]; ADAR (IntAct/BioGRID) [PMID 26496610]; AGR2 (IntAct/BioGRID) [PMID 32296183]; AGRN (BioGRID) [PMID 29872149]; AKAP9 (IntAct/BioGRID) [PMID 32296183]; ALYREF (IntAct/BioGRID/HPRD) [PMID 11979277, 15998806, 17190602, 19165146, 23299939, 26496610 and 1 more]; ANO7 (BioGRID) [PMID 32176628]; ARHGAP11A (IntAct/BioGRID) [PMID 32203420]; ATF1 (BioGRID) [PMID 29884807]; ATG16L1 (BioGRID) [PMID 30196744]; ATG4A (IntAct/BioGRID) [PMID 26496610]; B4GALT7 (IntAct/BioGRID) [PMID 26496610]; BCCIP (IntAct/BioGRID) [PMID 26496610]; BCLAF1 (IntAct/BioGRID) [PMID 26496610]; BIRC3 (BioGRID) [PMID 30948266]; BRCA1 (BioGRID) [PMID 34591612]; BRD4 (BioGRID) [PMID 32416067]; BTAF1 (BioGRID) [PMID 29395067]; C19orf47 (IntAct/BioGRID) [PMID 26496610, 29395067]; CAAP1 (IntAct/BioGRID) [PMID 26496610]; CASP8 (IntAct) [PMID 34591642]; CCDC9B (IntAct/BioGRID) [PMID 26496610]; CCP110 (IntAct) [PMID 35709258]; CHTOP (IntAct/BioGRID) [PMID 23299939, 26496610]; CIT (BioGRID) [PMID 31586073].
THOC1 interacts with CMTR1 (BioGRID) [PMID 29395067]; CPSF6 (BioGRID) [PMID 35271311]; CTAG1A (IntAct/BioGRID) [PMID 32296183]; CTAG1B (IntAct/BioGRID) [PMID 32296183]; DCPS (BioGRID) [PMID 29478914]; DDX21 (BioGRID) [PMID 35271311]; DDX39A (IntAct/BioGRID) [PMID 26496610, 33961781]; DDX39B (IntAct/BioGRID/HPRD) [PMID 11979277, 15998806, 17190602, 22939629, 23299939, 26496610 and 5 more]; DHX8 (IntAct/BioGRID) [PMID 22365833]; DHX9 (IntAct/BioGRID) [PMID 26496610]; DISC1 (IntAct) [PMID 31413325]; DLST (IntAct/BioGRID) [PMID 29128334]; DSCC1 (BioGRID) [PMID 26344197]; DUSP11 (IntAct/BioGRID) [PMID 26496610]; E2F4 (BioGRID) [PMID 35253629]; EGLN3 (IntAct) [PMID 17986458]; EIF4A3 (IntAct/BioGRID) [PMID 26496610]; ESR2 (BioGRID) [PMID 29509190]; ESS2 (BioGRID) [PMID 34133714]; EXOC5 (IntAct/BioGRID) [PMID 32296183]; EXOSC7 (BioGRID) [PMID 34133714]; FMR1 (IntAct/BioGRID) [PMID 26496610]; FRA10AC1 (IntAct/BioGRID) [PMID 22365833]; FUS (BioGRID) [PMID 29884807]; FXR1 (IntAct/BioGRID) [PMID 26496610].
THOC1 interacts with FYTTD1 (IntAct/BioGRID) [PMID 26496610]; GCFC2 (BioGRID) [PMID 29395067]; GPRASP3 (IntAct/BioGRID) [PMID 32296183]; GSN (IntAct/BioGRID) [PMID 26496610]; GTSE1 (IntAct/BioGRID) [PMID 26496610]; H4C1 (BioGRID) [PMID 30804502]; H4C11 (BioGRID) [PMID 30804502]; H4C12 (BioGRID) [PMID 30804502]; H4C13 (BioGRID) [PMID 30804502]; H4C14 (BioGRID) [PMID 30804502]; H4C15 (BioGRID) [PMID 30804502]; H4C16 (BioGRID) [PMID 30804502]; H4C2 (BioGRID) [PMID 30804502]; H4C3 (BioGRID) [PMID 30804502]; H4C4 (BioGRID) [PMID 30804502]; H4C5 (BioGRID) [PMID 30804502]; H4C6 (BioGRID) [PMID 30804502]; H4C8 (BioGRID) [PMID 30804502]; H4C9 (BioGRID) [PMID 30804502]; HDLBP (BioGRID) [PMID 36244648]; IK (IntAct/BioGRID) [PMID 22365833, 22939629]; IRF2BP2 (BioGRID) [PMID 29395067]; KIF1C (IntAct/BioGRID) [PMID 26496610]; LIG1 (BioGRID) [PMID 29395067]; LRRK2 (IntAct) [PMID 24725412].
THOC1 interacts with LUZP4 (BioGRID) [PMID 25662211]; MAGEB4 (IntAct/BioGRID) [PMID 32296183]; MAX (BIND) [PMID 12808131]; MEF2D (BioGRID) [PMID 29395067]; MFAP1 (BioGRID) [PMID 31390568]; MKI67 (IntAct/BioGRID) [PMID 26949251]; MOAP1 (IntAct/BioGRID) [PMID 25416956, 31515488, 32296183]; MRPL12 (IntAct/BioGRID) [PMID 28514442, 33961781]; MRPS17 (BioGRID) [PMID 26496610]; MTNR1B (IntAct/BioGRID) [PMID 26514267]; MYC (BIND/BioGRID) [PMID 12808131, 35013218]; MYCN (BioGRID) [PMID 35013218]; NCBP1 (BioGRID) [PMID 17190602]; NCBP3 (IntAct/BioGRID) [PMID 26382858, 26496610, 32960270]; NEDD4 (BioGRID) [PMID 23460917]; NFKBIL1 (IntAct/BioGRID) [PMID 26496610]; NUPR1 (BioGRID) [PMID 32780723]; NXF1 (IntAct) [PMID 23299939]; OBSL1 (BioGRID) [PMID 24711643]; OCRL (BioGRID) [PMID 32203420]; ODF2 (IntAct) [PMID 35709258]; PAK4 (BioGRID) [PMID 33961781]; PAX6 (IntAct/BioGRID) [PMID 32296183]; PCBD1 (IntAct) [PMID 20195357]; PDHA1 (IntAct/BioGRID) [PMID 29128334].
THOC1 interacts with PDIA4 (BioGRID) [PMID 29395067]; PFN1 (BioGRID) [PMID 33596420]; PLEKHA4 (BioGRID) [PMID 31091453]; POLDIP3 (IntAct/BioGRID) [PMID 26496610]; POLR1G (BioGRID) [PMID 34079125]; PPP1R12C (IntAct/BioGRID) [PMID 32296183]; PRC1 (BioGRID) [PMID 34133714]; PRMT1 (IntAct/BioGRID) [PMID 26496610]; PRP4K (BioGRID) [PMID 35271311]; PRPF6 (BioGRID) [PMID 34133714]; PWWP2A (IntAct/BioGRID) [PMID 26496610]; RABGEF1 (IntAct/BioGRID) [PMID 25416956]; RAF1 (BioGRID) [PMID 36244648]; RB1 (BioGRID/HPRD) [PMID 7525595]; RBBP6 (BioGRID) [PMID 29395067]; RBM11 (BioGRID) [PMID 29395067]; RBM15B (IntAct/BioGRID) [PMID 26496610]; RBM22 (BioGRID) [PMID 35271311]; RBM26 (BioGRID) [PMID 29395067]; RBM27 (IntAct/BioGRID) [PMID 26496610]; RBM33 (IntAct/BioGRID) [PMID 26496610, 29395067, 35271311]; RBM39 (BioGRID) [PMID 35271311]; RBM6 (BioGRID) [PMID 35271311]; RBM8A (BioGRID) [PMID 35271311]; REL (IntAct/BioGRID) [PMID 32296183].
THOC1 interacts with RNF2 (BioGRID) [PMID 24457600]; RNF40 (BioGRID) [PMID 35271311]; RNF8 (BioGRID) [PMID 35831895]; RPA1 (BioGRID) [PMID 24332808]; RPA2 (BioGRID) [PMID 24332808]; RPA3 (BioGRID) [PMID 24332808]; RPS6KA5 (BioGRID) [PMID 29395067]; RRP9 (BioGRID) [PMID 22939629]; RTCB (BioGRID) [PMID 35271311]; RTRAF (IntAct/BioGRID) [PMID 26496610]; SAP30BP (IntAct/BioGRID) [PMID 22365833]; SARNP (IntAct/BioGRID) [PMID 26496610, 28514442, 33961781]; SCAF1 (IntAct/BioGRID) [PMID 26496610]; SF3A1 (BioGRID) [PMID 35271311]; SF3B1 (BioGRID) [PMID 22939629, 31390568, 35271311]; SF3B2 (IntAct/BioGRID) [PMID 22365833, 22939629]; SLC16A11 (IntAct) [PMID 28666119]; SLC26A1 (HPRD) [PMID 11979277]; SLC4A1AP (BioGRID) [PMID 29395067]; SNRPA (BioGRID) [PMID 35271311]; SNRPB (BioGRID) [PMID 35271311]; SNRPC (BioGRID) [PMID 35271311]; SNRPF (BioGRID) [PMID 35271311]; SNW1 (IntAct/BioGRID) [PMID 20467437, 34133714]; SP110 (IntAct/BioGRID) [PMID 26496610].
THOC1 interacts with SRSF1 (IntAct/BioGRID) [PMID 19116412, 29395067]; SRSF9 (BioGRID) [PMID 29395067]; SSRP1 (BioGRID) [PMID 35271311]; STAU1 (BioGRID) [PMID 36232890]; SUPT5H (BioGRID) [PMID 35271311]; TADA2A (IntAct/BioGRID) [PMID 32296183]; TAF1 (BIND) [PMID 12808131]; TAF15 (BioGRID) [PMID 29884807]; TARS3 (IntAct/BioGRID) [PMID 26496610]; TDRD3 (IntAct/BioGRID) [PMID 26496610]; TERF2IP (BioGRID) [PMID 34079125]; TFIP11 (BioGRID) [PMID 34133714]; THOC2 (IntAct/BioGRID/HPRD) [PMID 11979277, 15998806, 17190602, 19165146, 22939629, 23222130 and 5 more]; THOC3 (IntAct/BioGRID/HPRD) [PMID 11979277, 22939629, 26344197, 26496610, 28514442, 29395067 and 1 more]; THOC5 (IntAct/BioGRID) [PMID 15998806, 19059247, 19165146, 22365833, 22939629, 23299939 and 5 more]; THOC6 (IntAct/BioGRID) [PMID 19165146, 22939629, 26344197, 26496610, 28514442, 29395067 and 1 more]; THOC7 (IntAct/BioGRID) [PMID 19059247, 22939629, 26344197, 26496610, 28514442, 29395067 and 1 more]; THRAP3 (IntAct/BioGRID) [PMID 26496610]; TNFAIP6 (BioGRID) [PMID 33961781]; TOP1 (BioGRID) [PMID 35271311]; TOP3B (IntAct/BioGRID) [PMID 26496610]; TPM1 (BioGRID) [PMID 22939629]; TPM3 (BioGRID) [PMID 22939629]; TRA2B (BioGRID) [PMID 29395067]; TRIM27 (IntAct/BioGRID) [PMID 32296183].
THOC1 interacts with TRIM33 (BioGRID) [PMID 29395067]; TRIM54 (IntAct/BioGRID) [PMID 25416956]; TRIM67 (BioGRID) [PMID 36215168]; TRMT112 (BioGRID) [PMID 22939629]; UBE2I (BioGRID) [PMID 34133714]; UBE2O (BioGRID) [PMID 36273042]; UBR7 (BioGRID) [PMID 22939629]; USHBP1 (IntAct/BioGRID) [PMID 25416956]; USP13 (BioGRID) [PMID 22939629]; UTRN (BioGRID) [PMID 22939629]; VHL (IntAct) [PMID 17986458]; VPS53 (BioGRID) [PMID 22939629]; WDR77 (IntAct/BioGRID) [PMID 22365833]; XPO4 (BioGRID) [PMID 22939629]; ZC3H11A (IntAct/BioGRID) [PMID 26496610, 29395067]; ZC3H13 (IntAct/BioGRID) [PMID 26496610]; ZC3H14 (IntAct/BioGRID) [PMID 26496610, 29395067]; ZC3H15 (BioGRID) [PMID 22939629]; ZC3H18 (BioGRID) [PMID 29298432]; ZC3H3 (IntAct/BioGRID) [PMID 26496610]; ZCCHC8 (BioGRID) [PMID 22939629]; ZFC3H1 (IntAct/BioGRID) [PMID 26496610]; ZMYND12 (IntAct/BioGRID) [PMID 32296183]; ZNF830 (BioGRID) [PMID 22939629]; ZRANB1 (BioGRID) [PMID 35944360].
THOC1 interacts with ZZEF1 (IntAct/BioGRID) [PMID 26496610].
THOC1 is in a complex with ACIN1 (CORUM) [PMID 12226669]; ALYREF (IntAct/CORUM) [PMID 12226669, 14681455, 15998806, 33191911]; AQR (CORUM) [PMID 12226669]; BCAS2 (CORUM) [PMID 12226669]; BUD13 (CORUM) [PMID 12226669]; BUD31 (CORUM) [PMID 12226669]; CACTIN (CORUM) [PMID 12226669]; CD2BP2 (CORUM) [PMID 12226669]; CDC40 (CORUM) [PMID 12226669]; CDC5L (CORUM) [PMID 12226669]; CDK12 (CORUM) [PMID 12226669]; CFAP20 (CORUM) [PMID 12226669]; CHTOP (IntAct) [PMID 14681455, 33191911]; CIRBP (CORUM) [PMID 12226669]; CPSF6 (CORUM) [PMID 12226669]; CRNKL1 (CORUM) [PMID 12226669]; CTNNBL1 (CORUM) [PMID 12226669]; CWC15 (CORUM) [PMID 12226669]; CWC22 (CORUM) [PMID 12226669]; DDX17 (CORUM) [PMID 12226669]; DDX23 (CORUM) [PMID 12226669]; DDX39A (IntAct) [PMID 14681455, 33191911]; DDX39B (IntAct/CORUM) [PMID 12226669, 14681455, 15998806, 33191911]; DDX3X (CORUM) [PMID 12226669]; DDX41 (CORUM) [PMID 12226669].
THOC1 is in a complex with DDX46 (CORUM) [PMID 12226669]; DDX5 (CORUM) [PMID 12226669]; DHX15 (CORUM) [PMID 12226669]; DHX16 (CORUM) [PMID 12226669]; DHX38 (CORUM) [PMID 12226669]; DHX8 (CORUM) [PMID 12226669]; DHX9 (CORUM) [PMID 12226669]; DNAJC8 (CORUM) [PMID 12226669]; EFTUD2 (CORUM) [PMID 12226669]; EIF4A3 (CORUM) [PMID 12226669]; ERH (IntAct) [PMID 14681455, 33191911]; ESS2 (CORUM) [PMID 12226669]; FYTTD1 (IntAct) [PMID 14681455, 33191911]; HTATSF1 (CORUM) [PMID 12226669]; IGF2BP3 (CORUM) [PMID 12226669]; IK (CORUM) [PMID 12226669]; ISY1 (CORUM) [PMID 12226669]; LSM2 (CORUM) [PMID 12226669]; LSM3 (CORUM) [PMID 12226669]; LSM4 (CORUM) [PMID 12226669]; LSM6 (CORUM) [PMID 12226669]; LSM7 (CORUM) [PMID 12226669]; LUC7L3 (CORUM) [PMID 12226669]; LUZP4 (IntAct) [PMID 14681455, 33191911]; MAGOH (CORUM) [PMID 12226669].
THOC1 is in a complex with MFAP1 (CORUM) [PMID 12226669]; MOV10 (CORUM) [PMID 12226669]; MTREX (CORUM) [PMID 12226669]; NCBP1 (CORUM) [PMID 12226669]; NCBP2 (CORUM) [PMID 12226669]; NCBP3 (IntAct) [PMID 14681455, 33191911]; NUDT21 (CORUM) [PMID 12226669]; PABPC1 (CORUM) [PMID 12226669]; PAXBP1 (CORUM) [PMID 12226669]; PLRG1 (CORUM) [PMID 12226669]; POLDIP3 (IntAct) [PMID 14681455, 33191911]; PPIE (CORUM) [PMID 12226669]; PPIH (CORUM) [PMID 12226669]; PPIL1 (CORUM) [PMID 12226669]; PPIL2 (CORUM) [PMID 12226669]; PPIL3 (CORUM) [PMID 12226669]; PPM1G (CORUM) [PMID 12226669]; PPWD1 (CORUM) [PMID 12226669]; PRP4K (CORUM) [PMID 12226669]; PRPF18 (CORUM) [PMID 12226669]; PRPF19 (CORUM) [PMID 12226669]; PRPF3 (CORUM) [PMID 12226669]; PRPF31 (CORUM) [PMID 12226669]; PRPF4 (CORUM) [PMID 12226669]; PRPF40A (CORUM) [PMID 12226669].
THOC1 is in a complex with PRPF6 (CORUM) [PMID 12226669]; PRPF8 (CORUM) [PMID 12226669]; PUF60 (CORUM) [PMID 12226669]; RBM15 (CORUM) [PMID 12226669]; RBM17 (CORUM) [PMID 12226669]; RBM22 (CORUM) [PMID 12226669]; RBM25 (CORUM) [PMID 12226669]; RBM39 (CORUM) [PMID 12226669]; RBM8A (CORUM) [PMID 12226669]; RNPS1 (CORUM) [PMID 12226669]; SARNP (IntAct) [PMID 14681455, 33191911]; SART1 (CORUM) [PMID 12226669]; SF1 (CORUM) [PMID 12226669]; SF3A1 (CORUM) [PMID 12226669]; SF3A2 (CORUM) [PMID 12226669]; SF3A3 (CORUM) [PMID 12226669]; SF3B1 (CORUM) [PMID 12226669]; SF3B2 (CORUM) [PMID 12226669]; SF3B3 (CORUM) [PMID 12226669]; SF3B4 (CORUM) [PMID 12226669]; SF3B6 (CORUM) [PMID 12226669]; SLU7 (CORUM) [PMID 12226669]; SMNDC1 (CORUM) [PMID 12226669]; SMU1 (CORUM) [PMID 12226669]; SNRNP200 (CORUM) [PMID 12226669].
THOC1 is in a complex with SNRNP27 (CORUM) [PMID 12226669]; SNRNP40 (CORUM) [PMID 12226669]; SNRNP70 (CORUM) [PMID 12226669]; SNRPA (CORUM) [PMID 12226669]; SNRPA1 (CORUM) [PMID 12226669]; SNRPB (CORUM) [PMID 12226669]; SNRPB2 (CORUM) [PMID 12226669]; SNRPC (CORUM) [PMID 12226669]; SNRPD1 (CORUM) [PMID 12226669]; SNRPD2 (CORUM) [PMID 12226669]; SNRPD3 (CORUM) [PMID 12226669]; SNRPE (CORUM) [PMID 12226669]; SNRPF (CORUM) [PMID 12226669]; SNRPG (CORUM) [PMID 12226669]; SNU13 (CORUM) [PMID 12226669]; SNW1 (CORUM) [PMID 12226669]; SPEN (CORUM) [PMID 12226669]; SRRM1 (CORUM) [PMID 12226669]; SRRM2 (CORUM) [PMID 12226669]; SRRT (CORUM) [PMID 12226669]; SRSF1 (CORUM) [PMID 12226669]; SRSF11 (CORUM) [PMID 12226669]; SRSF2 (CORUM) [PMID 12226669]; SRSF3 (CORUM) [PMID 12226669]; SRSF4 (CORUM) [PMID 12226669].
THOC1 is in a complex with SRSF5 (CORUM) [PMID 12226669]; SRSF6 (CORUM) [PMID 12226669]; SRSF7 (CORUM) [PMID 12226669]; SRSF9 (CORUM) [PMID 12226669]; SYF2 (CORUM) [PMID 12226669]; TCERG1 (CORUM) [PMID 12226669]; TFIP11 (CORUM) [PMID 12226669]; THOC2 (IntAct/CORUM) [PMID 12226669, 14681455, 15833825, 15998806, 33191911]; THOC3 (IntAct/CORUM) [PMID 12226669, 14681455, 15833825, 15998806, 33191911]; THOC5 (IntAct/CORUM) [PMID 12226669, 14681455, 15833825, 15998806, 33191911]; THOC6 (IntAct/CORUM) [PMID 12226669, 14681455, 15833825, 15998806, 33191911]; THOC7 (IntAct/CORUM) [PMID 12226669, 14681455, 15833825, 15998806, 33191911]; TRA2B (CORUM) [PMID 12226669]; TRIR (CORUM) [PMID 12226669]; TXNL4A (CORUM) [PMID 12226669]; U2AF1 (CORUM) [PMID 12226669]; U2AF2 (CORUM) [PMID 12226669]; U2SURP (CORUM) [PMID 12226669]; USP39 (CORUM) [PMID 12226669]; VIRMA (CORUM) [PMID 12226669]; WBP11 (CORUM) [PMID 12226669]; WTAP (CORUM) [PMID 12226669]; XAB2 (CORUM) [PMID 12226669]; ZC3H11A (IntAct) [PMID 14681455, 33191911]; ZNF207 (CORUM) [PMID 12226669].